Ganglioside GD1b (d18:0/18:0)
Homo sapiens, Harmonizome dataset HMDB Metabolites of Enzymes

Link: http://www.hmdb.ca/metabolites/HMDB11810
Set type: metabolite
Association: protein-metabolite associations by manual literature curation
Measurement: association by literature curation

Genes (39):
- PIGA (phosphatidylinositol glycan anchor biosynthesis class A)
- PIGF (phosphatidylinositol glycan anchor biosynthesis class F)
- B3GNT5 (UDP-GlcNAc:betaGal beta-1,3-N-acetylglucosaminyltransferase 5)
- PLEKHA8P1 (pleckstrin homology domain containing A8 pseudogene 1)
- PIGZ (phosphatidylinositol glycan anchor biosynthesis class Z (Gwada blood group))
- PIGU (phosphatidylinositol glycan anchor biosynthesis class U)
- GLTPD2 (glycolipid transfer protein domain containing 2)
- CD1D (CD1d molecule)
- PIGS (phosphatidylinositol glycan anchor biosynthesis class S)
- PIGV (phosphatidylinositol glycan anchor biosynthesis class V)
- PIGO (phosphatidylinositol glycan anchor biosynthesis class O)
- PIGT (phosphatidylinositol glycan anchor biosynthesis class T)
- PIGG (phosphatidylinositol glycan anchor biosynthesis class G (EMM blood group))
- CPTP (ceramide-1-phosphate transfer protein)
- GLTP (glycolipid transfer protein)
- GPAA1 (glycosylphosphatidylinositol anchor attachment 1)
- CD1C (CD1c molecule)
- CD1A (CD1a molecule)
- PIGL (phosphatidylinositol glycan anchor biosynthesis class L)
- PIGK (phosphatidylinositol glycan anchor biosynthesis class K)
- PIGB (phosphatidylinositol glycan anchor biosynthesis class B)
- GBA2 (glucosylceramidase beta 2)
- GBGT1 (globoside alpha-1,3-N-acetylgalactosaminyltransferase 1 (FORS blood group))
- PIGX (phosphatidylinositol glycan anchor biosynthesis class X)
- PIGM (phosphatidylinositol glycan anchor biosynthesis class M)
- CD1E (CD1e molecule)
- LBP (lipopolysaccharide binding protein)
- PIGC (phosphatidylinositol glycan anchor biosynthesis class C)
- PLEKHA8 (pleckstrin homology domain containing A8)
- PIGH (phosphatidylinositol glycan anchor biosynthesis class H)
- CD1B (CD1b molecule)
- PIGN (phosphatidylinositol glycan anchor biosynthesis class N)
- PIGW (phosphatidylinositol glycan anchor biosynthesis class W)
- PIGQ (phosphatidylinositol glycan anchor biosynthesis class Q)
- B3GALT5 (beta-1,3-galactosyltransferase 5)
- GM2A (ganglioside GM2 activator)
- PIGP (phosphatidylinositol glycan anchor biosynthesis class P)
- PIGY (phosphatidylinositol glycan anchor biosynthesis class Y)
- NPC2 (NPC intracellular cholesterol transporter 2)
